# phosphatidate phosphatase activity

Organism: Gallus gallus
Source: Gene Ontology annotations
Aspect: molecular function
Evidence codes: IBA biological aspect of ancestor; IEA electronic annotation

Catalysis of the reaction: a 1,2-diacylglycerol 3-phosphate + H2O = a 1,2-diacyl-sn-glycerol + phosphate.

Genes annotated directly (4):
- A0A8V0YSP1: enables, IEA
- PLPP1 (phospholipid phosphatase 1): enables, IEA
- PLPP3 (phospholipid phosphatase 3): enables, IEA
- PLPP5 (phospholipid phosphatase 5): enables, IBA; IEA

Genes annotated directly: enables, IBA (4):
PLPPR4, PLPPR1, PLPPR5, PLPPR3

Genes annotated directly: enables, IEA; IBA (4):
- LPIN1 (lipin 1)
- LPIN2 (lipin 2)
- PLPP2 (phospholipid phosphatase 2)
- PLPP4 (phospholipid phosphatase 4)

Identifier: GO:0008195
Synonyms: phosphatidate phosphohydrolase activity
Parent terms: is a lipid phosphatase activity
